Organism: Homo sapiens
Source: singleCellBase
Tissue: Brain

Markers, PMID 31784728 (3):
SLC17A6 SLC17A7 CAMK2A

Cell type: Glutamate transport cells, Brain
Papers: Neuronal impact of patient-specific aberrant NRXN1alpha splicing
